Neutrophil, Stomach, Gastric cancer
Homo sapiens, CellMarker 2.0

Cell Ontology: CL:0000775
Papers: Nuclear MYH9-induced CTNNB1 transcription, targeted by staurosporin, promotes gastric cancer cell anoikis resistance and metastasis. Theranostics 2020 (PMID 32685004) | CircTMC5 promotes gastric cancer progression and metastasis by targeting miR-361-3p/RABL6. Gastric cancer : official journal of the International Gastric Cancer Association 2021 (PMID 34296378)
Tissue: Stomach
Condition: Gastric cancer

Marker genes (7):
- TNFRSF1A (TNF receptor superfamily member 1A): experiment (PMID 32685004)
- CSF3R (colony stimulating factor 3 receptor): experiment (PMID 32685004)
- NAMPT (nicotinamide phosphoribosyltransferase): experiment (PMID 32685004)
- BASP1 (brain abundant membrane attached signal protein 1): experiment (PMID 32685004)
- CD177 (CD177 molecule): experiment (PMID 34296378)
- CFLAR (CASP8 and FADD like apoptosis regulator): experiment (PMID 32685004)
- FPR1 (formyl peptide receptor 1): experiment (PMID 32685004)
